Organism: Mus musculus
Source: Enrichr library MGI Mammalian Phenotype 2017
Set type: genes associated with a phenotype

Genes (11):
- Bcl7a (B cell CLL/lymphoma 7A)
- C20ORF144
- Cox5b (cytochrome c oxidase subunit 5B)
- Dact2 (dishevelled-binding antagonist of beta-catenin 2)
- Dppa1 (developmental pluripotency associated 1)
- Fmnl3 (formin-like 3)
- Foxj3 (forkhead box J3)
- Mmp15 (matrix metallopeptidase 15)
- Mogs (mannosyl-oligosaccharide glucosidase)
- Tbccd1 (TBCC domain containing 1)
- Zfp148 (zinc finger protein 148)

Gene set: MP:0011239 abnormal skin coloration
